Organism: Mus musculus
Source: miEAA, miRBase Seed family mature

microRNAs (1):
- mmu-miR-1943-3p

microRNA set: AGGUGCC
